Organism: Saccharomyces cerevisiae S288C
Source: Saccharomyces Genome Database phenotype annotations

Genes whose perturbation gives this phenotype (9):
- LDH1 (triacylglycerol lipase): null, classical genetics, significant increase in sensitivity relative to wt PMID:40569450
- ATP3 (F1F0 ATP synthase subunit gamma): null, classical genetics, severe growth defect relative to wt in the presence of 85 mM levulinic acid using spot assays PMID:38708451
- ZWF1 (glucose-6-phosphate dehydrogenase): null, classical genetics, growth inhibited relative to wt in the presence of 75-82 mM levulinic acid using spot assays, reduce PMID:38708451
- TGL5 (triacylglycerol lipase): null, classical genetics PMID:40569450
- ATP1 (F1F0 ATP synthase subunit alpha): null, classical genetics, severe growth defect relative to wt in the presence of 85 mM levulinic acid using spot assays PMID:38708451
- ATP2 (F1F0 ATP synthase subunit beta): null, classical genetics, severe growth defect relative to wt in the presence of 85 mM levulinic acid using spot assays PMID:38708451
- ISC1 (inositol phosphosphingolipid phospholipase): null, classical genetics PMID:40569450
- HMX1 (Hmx1p): null, classical genetics, significant decrease in the growth rate of the null mutant in media containing levulinic acid PMID:38989024; null, systematic mutation set, null mutant of HMX1, a gene involved in the membrane fluidity pathway exhibits increased sensitivity PMID:38989024
- GND1 (phosphogluconate dehydrogenase (decarboxylating) GND1): null, classical genetics, growth inhibited relative to wt in the presence of 75-82 mM levulinic acid using spot assays, reduce PMID:38708451

Phenotype: resistance to chemicals: decreased (4-oxopentanoic acid)
Parent terms: is a resistance to chemicals: decreased
